Organism: Gallus gallus
Source: Gene Ontology annotations
Aspect: biological process
Evidence codes: IEA electronic annotation

Genes annotated directly (2):
- RAC1 (ras-related C3 botulinum toxin substrate 1 (rho family, small GTP binding protein Rac1)): involved in, IEA
- TLR4 (toll like receptor 4): involved in, IEA

GO term: negative regulation of interleukin-23 production
Any process that stops, prevents, or reduces the frequency, rate, or extent of interleukin-23 production.
Identifier: GO:0032707
Synonyms: down regulation of interleukin-23 production; down-regulation of interleukin-23 production; downregulation of interleukin-23 production; negative regulation of IL-23 production
Parent terms: is a negative regulation of cytokine production; is a regulation of interleukin-23 production
Regulates: negatively regulates interleukin-23 production
